PMC5997284-NIHMS973253-supplement-4.xlsx-Sheet1-Overlap Of MYBL2 And BrCIN100 MYBL2
Homo sapiens, Enrichr library Rummagene transcription factors

Study: PMC5997284
Set type: gene sets mined from supplementary tables of open-access papers
Resource: https://rummagene.com/

Genes (51):
ANLN, ASPM, ATAD2, ATAD5, AURKA, AURKB, BUB1, CCNA2, CCNB2, CDC20, CDC25C, CDCA3, CDCA8, CDK1, CENPA, CENPO, CENPW, CKS1B, DEPDC1, ESPL1, EXO1, GTSE1, HJURP, KIF14, KIF20A,
KIF2C, KIF4A, KIF4B, MTFR2, NDC80, NEK2, NUF2, PIMREG, PLK1, PRC1, PTTG1, PTTG2, PTTG3P, RACGAP1, RAD51AP1, SACK1D, SLC7A5, SPC25, STIL, TICRR, TPX2, TRIP13, TTK, UBE2C, UBE2S,
UBE2T
